Organism: Mus musculus
Source: miEAA, miRTarBase mature

microRNAs (13):
- mmu-miR-1198-5p
- mmu-miR-185-5p
- mmu-miR-1943-5p
- mmu-miR-301b-3p
- mmu-miR-3065-5p
- mmu-miR-30e-5p
- mmu-miR-3102-3p
- mmu-miR-3473a
- mmu-miR-665-3p
- mmu-miR-669h-3p
- mmu-miR-669k-3p
- mmu-miR-741-3p
- mmu-miR-882

microRNA set: Nhsl2
